# convergent extension (GO:0060026)

Organism: Danio rerio
Source: FishEnrichr library GO Biological Process GeneRIF Predicted zscore
Set type: genes predicted for the term from their co-expression with genes already linked to it

Genes (87):
- ackr3b (atypical chemokine receptor 3b)
- cad (carbamoyl-phosphate synthetase 2, aspartate transcarbamylase, and dihydroorotase)
- sfrp1a (secreted frizzled-related protein 1a)
- fzd7a (frizzled class receptor 7a)
- cdh2 (cadherin 2, type 1, N-cadherin (neuronal))
- fzd2 (frizzled class receptor 2)
- lamb1a (laminin subunit beta 1a)
- frem1b (Fras1 related extracellular matrix 1b)
- cemip2 (cell migration inducing hyaluronidase 2)
- smo (smoothened, frizzled class receptor)
- col18a1a (collagen type XVIII alpha 1 chain a)
- ism1 (isthmin 1)
- ajuba (ajuba LIM protein)
- hmcn2 (hemicentin 2)
- ssrp1a (structure specific recognition protein 1a)
- gli2b (GLI family zinc finger 2b)
- carm1 (coactivator associated arginine methyltransferase 1)
- fbn3 (fibrillin 3)
- prpf8 (pre-mRNA processing factor 8)
- lft1 (lefty1)
- net1 (neuroepithelial cell transforming 1)
- igf2bp1 (insulin like growth factor 2 mRNA binding protein 1)
- serpinh1b (serpin peptidase inhibitor, clade H (heat shock protein 47), member 1b)
- vangl2 (VANGL planar cell polarity protein 2)
- sulf1 (sulfatase 1)
- snu13b (SNU13 homolog, small nuclear ribonucleoprotein b (U4/U6.U5))
- myf5 (myogenic factor 5)
- panx1a (pannexin 1a)
- wnt5b (wingless-type MMTV integration site family, member 5b)
- selenoh (selenoprotein H)
- nucleolin (nucleolin multifunctional protein)
- wls (Wnt ligand secretion mediator)
- hdac1 (histone deacetylase 1)
- akap12b (A-kinase anchoring protein 12b)
- smarca4a (SWI/SNF related BAF chromatin remodeling complex subunit ATPase 4a)
- ncaph (non-SMC condensin I complex, subunit H)
- dvl2 (dishevelled segment polarity protein 2)
- slc16a1b (solute carrier family 16 member 1b)
- rarab (retinoic acid receptor, alpha b)
- etv4 (ETS variant transcription factor 4)
- ctnna1 (catenin alpha 1)
- fgfr1a (fibroblast growth factor receptor 1a)
- boc (BOC cell adhesion associated, oncogene regulated)
- id1 (inhibitor of DNA binding 1, HLH protein)
- snai1a (snail family zinc finger 1a)
- gli2a (GLI family zinc finger 2a)
- pes1 (pescadillo ribosomal biogenesis factor 1)
- gli1 (GLI family zinc finger 1)
- nolc1 (nucleolar and coiled-body phosphoprotein 1)
- fermt2 (FERM domain containing kindlin 2)
- elavl1a (ELAV like RNA binding protein 1a)
- ybx1 (Y box binding protein 1)
- cyp26a1 (cytochrome P450 family 26 subfamily A member 1)
- yap1 (Yes1 associated transcriptional regulator)
- fgf3 (fibroblast growth factor 3)
- fbl (fibrillarin rRNA 2'-O-methyltransferase)
- krt8 (keratin 8)
- nog1 (noggin 1)
- foxc1a (forkhead box C1a)
- dlx3b (distal-less homeobox 3b)
- cdx4 (caudal type homeobox 4)
- ephb4b (eph receptor B4b)
- cers2b (ceramide synthase 2b)
- pard6gb (par-6 family cell polarity regulator gamma b)
- gpc4 (glypican 4)
- sae1 (SUMO1 activating enzyme subunit 1)
- her1 (hairy-related 1)
- vclb (vinculin b)
- selenon (selenoprotein N)
- arf1 (ARF GTPase 1)
- plod1a (procollagen-lysine, 2-oxoglutarate 5-dioxygenase 1a)
- meox1 (mesenchyme homeobox 1)
- efnb2b (ephrin B2b)
- rad21a (RAD21 cohesin complex component a)
- prickle1b (prickle homolog 1b)
- akt2 (AKT serine/threonine kinase 2)
- dld (deltaD)
- utp25 (UTP25 small subunit processor component)
- hcfc1a (host cell factor C1a)
- alcamb (activated leukocyte cell adhesion molecule b)
- lama1 (laminin subunit alpha 1)
- pcna (proliferating cell nuclear antigen)
- meis3 (myeloid ecotropic viral integration site 3)
- inppl1a (inositol polyphosphate phosphatase like 1a)
- amotl2a (angiomotin like 2a)
- gspt1l (G1 to S phase transition 1, like)
- cdon (cell adhesion associated, oncogene regulated)
